Organism: Mus musculus
Source: Gene Ontology annotations
Aspect: molecular function
Evidence codes: IBA biological aspect of ancestor; IEA electronic annotation; IMP mutant phenotype; ISO sequence orthology

Genes annotated directly (1):
- Pcyt2: enables, IMP PMID:17325045; IEA; IBA; ISO

GO term: ethanolamine-phosphate cytidylyltransferase activity
Catalysis of the reaction: CTP + ethanolamine phosphate = diphosphate + CDP-ethanolamine.
Identifier: GO:0004306
Synonyms: CTP:ethanolamine-phosphate cytidylyltransferase activity; phosphoethanolamine cytidylyltransferase activity
Parent terms: is a cytidylyltransferase activity
